# 'de novo' XMP biosynthetic process

Organism: Gallus gallus
Source: Gene Ontology annotations
Aspect: biological process
Evidence codes: IEA electronic annotation

The chemical reactions and pathways resulting in the formation of XMP, xanthosine monophosphate, from simpler precursors.

Genes annotated directly: involved in, IEA (5):
- ADSL (adenylosuccinate lyase)
- ATIC (5-aminoimidazole-4-carboxamide ribonucleotide formyltransferase/IMP cyclohydrolase)
- GART (phosphoribosylglycinamide formyltransferase, phosphoribosylglycinamide synthetase, phosphoribosylaminoimidazole synthetase)
- IMPDH2 (inosine monophosphate dehydrogenase 2)
- PPAT (phosphoribosyl pyrophosphate amidotransferase)

Identifier: GO:0097294
Synonyms: 'de novo' XMP anabolism; 'de novo' XMP biosynthesis; 'de novo' XMP formation; 'de novo' XMP synthesis
Parent terms: is a XMP biosynthetic process
